Organism: Homo sapiens
Source: ChEA3 tissue library, fibroblast
Content: genes co-expressed with the factor in samples of this tissue

Co-expressed genes (300):
RP11-255H23.2, LIN28B, STRBP, ESRP1, USP44, FAM169A, KLHL23, WNK3, ACVR2B, NR6A1, VWDE, TRIM71, CECR2, MSH2, GRID2, GCNT2, NANOG, IGF2BP1, TET1, POU2F1, CHD7, CRIP3, NPM1, ADGRV1, CXADR,
P2RY1, HSPD1, ZNF525, ZNF730, SET, SINHCAF, TC2N, FHIP1A, POLR3G, DDX18, SALL4, G3BP1, L1TD1, CDCA7L, GABRB3, ZFP42, RP5-862P8.2, TRIM24, ADD2, SEPHS1, NUP155, LCK, TUNAR, LIN28A, CCDC88C,
ZNF738, HMGB3, JARID2, ANAPC1, AIF1L, F11R, PAICS, CRIPTO, KDM6A, PIM2, ZNF732, DEPDC1B, RP11-520B13.8, HLA-DPB2, ZNF121, EPB41L4B, PPM1B, ZNF93, HSP90AB1, PROM1, TTC9, MAL2, FZD3, BLM, CAMKV,
NUP205, SALL2, TDRP, NKAIN1, KDF1, DTL, SRSF7, ZNF678, BUB1B, UGT8, HTR7, ZNF850, XRCC5, KLKB1, DGKK, HELLS, CTD-2561J22.2, IGF2BP3, FHDC1, H1-6, MDN1, ARHGAP19, SEMA6A, INPP5F, AASS,
STK26, NASP, JADE1, HOOK1, CHST4, TICRR, BEND4, PROKR1, ENTREP1, PHF21B, COBL, PSIP1, FGFR2, PLS1, LRPPRC, PHC1, DCP2, RP11-313J2.1, MYCN, RBM47, KNOP1, GINS1, TERF1, BUB1, SCG3,
ORC1, SORL1, JPH1, H1-3, CCDC141, ZNF714, IQGAP2, RPL39L, TMEM97, SLC7A3, PAIP2B, TMEM125, CSE1L, CORO2A, GRK3, PAWR, DUSP16, MYO5C, WDHD1, NLN, TAF4B, TUBB2B, PAK1, CUX2, RP11-78F17.3,
SYT6, VRTN, PRKX, ZNF43, CBX2, CALN1, PLA2G3, VASH2, RP5-1155K23.4, CD24, CCNB1IP1, RCC2, SMARCC1, MSH6, MED12L, CALB1, RP11-15H20.8, CGNL1, USP28, DENND1C, ADCY2, GPR19, CENPH, SNRPN, FABP6,
AGPAT5, ZNF462, KDM1A, FGFBP3, N4BP3, EPCAM, DNA2, TEX15, PREX2, PRKCQ, CBX5, CKMT1A, ZNF92, PRSS45P, KNTC1, CBLC, PROK2, PLEKHH1, TFAM, IGSF21, UNC13A, AIF1, GLDC, JMJD1C, KIF21B,
RAB39A, PLEKHG4B, PCDH11X, RAB11FIP4, BEND3, PPAT, ANKRD18CP, PHLPP1, LRRN1, LRATD2, MCM3, SALL3, MAP7, FNBP1L, BNIP3P9, ZNF107, PLCH1, RASL11B, FAR2P2, CENPV, DNAH11, XRCC2, OR13H1, RIMS3, RPS15A,
PDE7A, AFDN, KCNG3, GMPS, AP1M2, LIG3, ALMS1, ARFGEF3, N4BP2, SYNE2, CCT5, CKMT1B, ARID3B, AC018641.7, NLRP2, RYR2, RFWD3, GRHL2, CCDC172, IL17RD, CRABP1, PTPRZ1, CACNA1B, NUDT10, RNMT,
MCM10, RMI2, CNMD, OR13K1P, RFC1, RBM12, MROH3P, PPP1CC, GLS2, SYT2, UNG, C13orf42, GABRQ, NSUN7, HASPIN, HACD3, SACK1F, GABRP, XPO5, EPHA1, CCND2, TOX3, RALGPS1, RESF1, LARS1,
TESMIN, RIMS4, ARHGAP8, PALS2, CDCA7, SMIM24, GPR63, ATL2, B3GALT5, KCNQ2, RP11-168P6.2, SEMA4D, PALD1, LLGL2, VN1R51P, AK4, RPS6KA1, RAN, ORC2, AQP4, PIF1, ZDHHC22, TSTD1, MIS18BP1, DNMT3L

Transcription factor: ZNF695 (zinc finger protein 695)
